Organism: Homo sapiens
Source: miEAA, NPInter mature

microRNAs (69):
hsa-miR-367-3p, hsa-miR-1260b, hsa-miR-103b, hsa-miR-520d-3p, hsa-miR-200c-3p, hsa-miR-379-3p, hsa-miR-1910-5p, hsa-miR-4327, hsa-miR-30d-3p, hsa-miR-320c, hsa-miR-620, hsa-miR-518c-3p, hsa-miR-587, hsa-miR-221-3p, hsa-miR-3198, hsa-miR-622, hsa-miR-302d-3p, hsa-miR-1321, hsa-miR-648, hsa-miR-32-3p, hsa-miR-659-3p, hsa-miR-320b, hsa-miR-4293, hsa-miR-4309, hsa-miR-619-3p,
hsa-miR-1299, hsa-miR-429, hsa-miR-411-3p, hsa-miR-320a-3p, hsa-miR-3194-5p, hsa-miR-513a-3p, hsa-miR-577, hsa-miR-3182, hsa-miR-1260a, hsa-miR-3197, hsa-miR-524-3p, hsa-miR-340-3p, hsa-miR-380-3p, hsa-miR-4324, hsa-miR-1270, hsa-miR-3126-3p, hsa-miR-1269a, hsa-miR-141-3p, hsa-miR-30a-3p, hsa-miR-30b-3p, hsa-miR-3202, hsa-miR-548c-3p, hsa-miR-31-3p, hsa-miR-200b-3p, hsa-miR-3173-3p,
hsa-miR-3155a, hsa-miR-3179, hsa-miR-485-3p, hsa-miR-1229-3p, hsa-miR-516b-3p, hsa-miR-218-1-3p, hsa-miR-320d, hsa-miR-202-3p, hsa-miR-30c-1-3p, hsa-miR-629-3p, hsa-miR-149-3p, hsa-miR-3147, hsa-miR-888-3p, hsa-miR-302b-3p, hsa-miR-1909-3p, hsa-miR-30e-3p, hsa-miR-532-3p, hsa-miR-9-3p, hsa-miR-200a-3p

microRNA set: RNF122
